Organism: Mus musculus (genes given as human orthologs)
Source: ChEA3, ENCODE ChIP-seq library
Content: genes bound by the factor in one ENCODE ChIP-seq experiment

Putative targets (590):
ABHD2, ABHD4, ABHD8, ABL1, ACHE, ACO2, ACOD1, ACTN3, ADAMTS12, ADAT3, ADCY6, ADD1, ADGRD1, ADGRF2P, ADM2, AEN, AFTPH, AGFG2, AGPAT5, AHCTF1, AHSA1, ALDH3A2, ALDH9A1, ALDOA, ALG2,
AMD1, AMD1P2, ANG, ANKMY2, ANKRD61, AP1M1, AP4M1, AP5S1, ARF5, ARL4A, ARL6IP1, ARL9, ARNT, ARPC4, ARRB1, ARRB2, ART4, ARV1, ASB1, ASL, ATF6, ATG4D, ATP5MF, ATP6V1F, AXIN1,
B9D2, BABAM2, BCLAF1, BLM, BRMS1L, BSG, BTNL2, BZW2, C3AR1, CABLES2, CACNA1C, CALM2, CAMKMT, CAPZB, CARF, CASP2, CAT, CBFA2T3, CCDC174, CCNG2, CD244, CD274, CDC42EP2, CDCA2, CDCA3,
CDK14, CDK15, CDK19, CEACAM1, CENPO, CFLAR, CHEK2, CIZ1, CLEC4E, CLTC, CMAS, CMTM6, CNOT3, COA5, COMMD9, COPS2, COX15, COX7A1, CPOX, CRACR2A, CRLF3, CRYBA4, CSK, CUL3, CUTC,
DAAM1, DAD1, DAPK3, DAZAP1, DDIT3, DDX19A, DDX23, DDX24, DDX39B, DDX41, DDX56, DENND2C, DEPDC1B, DESI1, DGAT1, DHRS3, DISC1, DMAP1, DNAAF19, DNAJA1, DNAJA3, DNAJB6, DNPEP, DOCK8, DOHH,
DOK2, DOK3, DTWD2, DUSP18, DUSP2, DUSP3, DYNLT2B, EAF1, ECM1, EFTUD2, EIF1, EIF2AK1, ELOA, ELOVL1, ENG, ENKUR, ENPP5, EPOR, ERGIC2, ETFB, ETFDH, F10, F2RL2, F2RL3, FADD,
FAM216A, FAM227B, FARSA, FBXL19, FBXO11, FBXO42, FERMT3, FFAR1, FGD4, FIZ1, FLI1, FPGS, GABARAP, GADD45A, GALK2, GAMT, GAS2L1, GBX2, GCC1, GDPD1, GGCT, GGT5, GLO1, GLRX5, GMPS,
GNA13, GOT1, GP1BA, GP5, GP6, GP9, GPN3, GPX4, GRAMD1C, GRIN1, GRIN2D, GRK6, GSE1, GSK3A, H1-1, H2AC15, H2BC15, H3C1, H4C1, H4C16, HACD4, HACL2, HAVCR2, HBP1, HES7,
HHEX, HMBOX1, HMBS, HNRNPAB, HNRNPH3, HNRNPL, HSCB, HSPA9, HYOU1, HYPK, ICAM2, IFNGR2, IFT20, IFT46, IL12A, IMPDH2, INAFM1, INCENP, INF2, ING1, INKA1, INO80C, INSIG1, INTS2, INTS9,
IRAK4, IRF9, ISCA1, ISCA2, ITGA2B, ITGAL, ITGB2, IZUMO1, JAML, JUN, KCNAB3, KCNK6, KCTD20, KCTD9, KEL, KHK, KIF2C, KLHL6, KMT2E, KNTC1, KPNA1, KRI1, LACTB2, LAPTM4A, LCMT1,
LGALS3BP, LILRB4, LONP2, LPIN2, LRRC66, LRRC8D, LRWD1, LSM4, LTC4S, LY6G6F, LYL1, LYSMD1, MALAT1, MAN1B1, MANBAL, MAP3K2, MAPK14, MAPK8IP2, MBD1, MBD6, MCAT, MCM7, MCPH1, MCRS1, MCTP2,
MCUR1, MED15, MED26, MEPCE, METTL14, METTL6, MFAP3L, MFSD2B, MICALL2, MIR491, MIR876, MMAB, MON1B, MPHOSPH6, MRI1, MRPL11, MRPL34, MRPL35, MRPL36, MRPL52, MRPS12, MRPS14, MRPS17, MRPS18B, MT1A,
MUC13, MUC20, MUC6, MVK, MYCT1, MYO1C, NCF1, NCKAP1, NDUFS2, NDUFS5, NEAT1, NEURL3, NFIL3, NFKBIE, NICN1, NINJ1, NIPA1, NLK, NLRP6, NLRX1, NONO, NOP53, NPC2, NRGN, NRROS,
NSMCE1, NT5DC1, NT5DC3, NT5M, NUCKS1, NUDT18, NUP35, NUP85, ODAD4, OGT, OSTC, OTUD5, P2RX1, PAIP1, PAQR7, PARP16, PCDHGC4, PCGF1, PCMT1, PDHB, PEAR1, PECAM1, PF4, PFKFB2, PGP,
PHC2, PHETA2, PHF5A, PHYKPL, PI4K2A, PIGN, PIGV, PIK3R2, PINLYP, PIP5K1A, PITHD1, PITRM1, PKD1L3, PKIG, PLA2G10, PLA2G2E, PLEKHA4, PLEKHM1, PLEKHO2, PLSCR2, PNN, POLR2F, POP7, POR, POU6F1,
PPIF, PPP1R10, PPP1R12C, PPP1R15A, PPRC1, PRCP, PREPL, PRR13, PSAT1, PSMA6, PSMB2, PSMC6, PSMD9, PTPRC, PTRHD1, PTTG1IP, PUS7L, QPCTL, QRFPR, QTRT2, R3HDM1, RAB11A, RAB21, RAB40C, RAB5A,
RAB5C, RABGEF1, RAC2, RACK1, RAD51, RAD52, RALA, RANBP10, RASGEF1C, RBBP6, RBKS, RBM27, RBM39, RBP2, RBPMS2, RCC1L, REEP2, RFESD, RGS18, RINT1, RIOK2, RIPK2, RMDN3, RNASE4, ROBO3,
RPL10, RPL10A, RPL4, RPL41, RPL8, RPP25, RPS11, RPS27, RPS29, RRAS, RRP8, RSRC2, RUMY1, RUNX3, SACM1L, SAMSN1, SARS2, SBDS, SCAF1, SCAMP2, SCAMP4, SCARNA13, SCNM1, SCRN2, SDE2,
SEC14L2, SEC22C, SEC61B, SERINC4, SERPINB2, SERPINC1, SETD5, SH2B3, SH3BGRL2, SHANK3, SLAMF1, SLC17A4, SLC20A2, SLC25A51, SLC2A3, SLC48A1, SLMAP, SMG7, SMIM11, SMIM3, SMNDC1, SNCA, SNHG10, SNHG12, SNORA16A,
SNORA44, SNORA61, SNORA70, SNORD104, SNORD35A, SNORD35B, SNORD96A, SNORD99, SNRNP25, SNRPD2, SNW1, SP2, SPAG9, SPATA19, SPIC, SPNS2, SPNS3, SPOPL, SPTA1, SPTY2D1, SREBF2, SRGAP2, SRSF1, SRSF4, SSPN,
ST3GAL4, ST6GALNAC1, STARD4, STK11, STK17B, STK25, STK40, STXBP2, SURF1, SURF2, SYNE1, TAAR1, TADA3, TALDO1, TAPBPL, TATDN1, TBC1D10B, TBC1D15, TCF3, TECR, TEX30, THNSL1, TICAM1, TMBIM4, TMBIM6,
TMEM167A, TMEM170B, TMEM270, TMEM86B, TMOD3, TMX1, TMX4, TNFAIP1, TNIP1, TOP2A, TPH1, TPM4, TRAIP, TREML2, TRIM58, TRPC6, TRPM1, TRPV3, TSNAXIP1, TSPAN32, TSPOAP1, TTC13, TTC32, TUBB4B, TXNDC11,
TYW1, U2SURP, UBA3, UBA7, UBE2O, UBE2Q2, UNC13D, UNC50, UPF3B, USF1, USP5, UTP6, UTRN, VIPAS39, VKORC1, VPS13A, VPS37B, WDR12, WDR13, WDR73, WFIKKN2, WSB1, WWP2, XRCC1, XRCC4,
XRCC6, YIPF6, YJU2, YPEL5, ZBTB7A, ZC3H10, ZC3H4, ZC3H6, ZCWPW1, ZDHHC24, ZNHIT2, ZPBP2, ZRANB3, ZWILCH, ZWINT

Experiment (factor, cell type, genome): GATA1 MEGAKARYOCYTE MM9
